# ELF3 26769127 Chip-Seq PDAC-Cell Line Human

Organism: Homo sapiens
Source: Enrichr library ChEA 2022
Set type: target genes near binding peaks of a transcription factor in ChIP experiments
Resource: https://maayanlab.cloud/chea3/

Genes (1680):
CYP27B1, MAPK1, TBC1D2B, DNM1L, LOC93622, ZNF239, TGIF2, VAMP4, PLEKHN1, HTR7, SOX5, IKZF2, BRD3, ST8SIA6, SVIP, DNAH1, ARF3, RASA3, KCNC4, AGBL4, FAM89B, ARMC3, FOXD3, CCDC88C, USP1,
PPM1A, ITLN2, PEAR1, AK5, TGFB1I1, SNAPIN, TMEM222, RUNX3, TFAM, SP1, PDCD11, TM9SF3, PFKFB3, PHF21A, ARL5B, LUZP1, PHLDA1, ZNF691, FOLR2, ZNF485, SUCNR1, WDR37, HOXC8, AKR1C4, PKHD1,
CSNK1E, LRRC8C, TCTN3, DHCR24, SCGB1C1, SDHB, SERBP1, MUL1, FAM167B, SPRR3, LENEP, RBM15, SLC6A9, SLC25A33, WWC3, UBL3, TOMM40L, GOT1, ID2, CSRNP2, KCNK1, ADAMTS9, EPB41, SUPV3L1, KLHL21,
SLC2A1, ZYG11B, VDR, RNASE4, LAMB3, BCL3, TRIM33, INTS3, HAPLN3, SNX27, TOR1AIP2, ZNF543, RPL11, TRIM11, NES, OAF, TNFAIP1, FDFT1, ZRANB1, HMGN2, CDON, CITED4, LAPTM5, HELLS, TMEM63A,
STXBP5, SLC29A2, KRT17, CAND1, RBM8A, IGFBP4, BCAN, PPP2R1A, SLC38A1, TBC1D9, LIX1L, LMNA, AGRN, MDK, CAMTA1, MAP1LC3B, PGM1, UBIAD1, RGS2, DHX32, OSBPL3, LGALS1, SSBP3, P2RY2, DVL1,
SYT1, TMEM125, EPS8L2, ZBTB40, DAP3, MRPL24, COX5A, ANP32E, ELL3, ARL8A, MGMT, MMP15, CAP1, ATG4C, BID, HHAT, RCOR1, TSTD1, SLC45A3, TMEM135, SMYD2, MUC2, SLC38A2, GOLGA8A, NHSL3,
CDA, TIAL1, TTC4, CDC42SE1, GNL2, TXLNA, ADO, USP3, BTF3L4, RASSF5, EDEM3, FUBP1, MPZL1, ATAD3B, FAM3D, ELL2, DPCD, XPO1, DNAJB1, ICMT, EFNB2, IFI27, POLD4, GDE1, ITPRIP,
NECAP2, EFNA1, GJD3, TMC8, SYT13, ZNF202, SLTM, LMO3, RBP4, GPATCH2, LIN7A, KRT18, ZBTB7B, TAF3, S100PBP, MSTO1, BCL10, IGSF8, FOSL1, CSNK1G2, HOXB9, CDKN1B, GLI1, UBE2Q1, BAZ1B,
SYF2, MYO18A, IGF1R, DDOST, NLK, PYGO2, RCC2, TSEN15, IL6R, PPP1CB, FLRT2, RIN2, FOSB, ESPL1, HOOK1, ADAR, EPC1, MYCBP2, PRDM4, TCF7L2, MCM10, PPP1R8, KCNJ16, PPP2R5A, FAR1,
PRKD2, OSCP1, AEN, TPCN2, NR1D2, GADD45A, PHLDA2, TAF1A, IL33R, ZNF362, SH3BP4, STX3, MFSD2A, SETDB1, NOL3, ACOT7, VDAC1, RPS3, SOS1, ABI1, PLK2, UFC1, KLF6, NASP, SKIL,
PAPSS2, RBM26, DOCK7, TBL1X, TRIM34, ARHGEF11, IL1A, RPAP3, TBC1D10B, CBFB, AACS, B3GALNT2, EYA3, RAD18, SLC35F2, F2RL1, IL9, BIN1, NUDT17, MAP3K5, ROCK1, SH3GLB1, NFYB, ACIN1, ZC3H12C,
TUFT1, EPHX1, WNT11, TMEM223, FKBP11, ERF, KIF21B, FTL, GK5, PADI3, RNF220, BACE2, ATG12, FCHSD2, AKR1B15, EDARADD, HDAC1, S100A4, PLK3, TMEM59, CNN3, TP53BP2, ZNFX1, KHDRBS1, FERMT2,
IRAK4, NOVA1, LMO2, HHEX, MYSM1, YIPF1, CAMK2N1, AFF1, TOB2, FAM53B, RB1, S100A9, CD3E, KIAA1217, RCAN3, ARGLU1, PTGFRN, ENSA, ARHGEF16, INPP5A, SPATA6, RPRML, NT5C, EIF4EBP2, SLC16A5,
OSBPL9, RNASEH2B, NHERF1, MKI67, NBL1, CFH, RAP2A, KIF1B, MRPL37, NR1H3, PPP2CA, ISG20L2, CC2D1B, TERF2IP, STAM, SACK1F, PFKP, IL24, CDK2AP2, HMGCL, FIBP, ZNF567, MTFMT, IFFO2, EIF5,
NIPAL3, SLC35B2, PER3, VIM, TMCO1, PTPN22, DNAJC16, LOXL1, PRPF40B, KRT19, B4GALT3, RBM43, TIMM17A, DSG2, BCCIP, CISD3, LRIG2, SLC30A7, RNF10, KRTAP4-8, KIF11, GMEB1, BCL7A, BLOC1S2, B4GALT6,
CDCP2, ARV1, ABCA10, TMED2, PLAUR, STAMBP, ZNF598, IRF6, HIPK2, RPS8, SORL1, AMIGO2, ERBB3, TYW3, SLC16A12, PHTF1, AEBP2, ATRN, WDR33, LSM10, AQP5, FGD6, LIN7C, ARHGEF10L, DNAJC6,
TP53INP2, PRICKLE1, OSBPL1A, NR5A2, NEDD1, REG4, ZNF664, DISC1, RAMP1, MAPKAPK2, ATP2C2, IKZF5, NFE2L3, BNIP3, SPAG4, KPNA6, GORASP1, STT3B, PIK3IP1, KRT80, RCN1, PRDM2, GNG12, RAB35, OR52N2,
CKB, NID2, TNFSF18, AGTRAP, COXFA4L2, BCAR3, RPS6KB2, MAGOH, RHCG, ANO3, PAX9, MMP7, RHOV, TARBP1, PSMB3, TIPE2, CMPK1, SLC39A10, KLHDC9, S100A11, FUCA1, THRAP3, FRAT1, UBE2Q2, ITLN1,
LPIN1, SRM, FAM111B, IL15RA, CHSY3, SPAG9, RGS1, MLEC, ATP2A2, APH1A, SEPHS2, ZNF503, ZNF215, EIF3M, CUL2, SLC7A6, SCYL3, ADIPOR1, ACBD3, HDGF, PKP2, PABPC4, NIPA1, CLSPN, RRAS2,
MLXIP, HIVEP3, TBCE, ADAMTS15, BSX, LEPROT, TWF1, ATP11A, SH3BGRL3, PLCB3, ATP2B4, JUN, LRRN4, CNIH4, PAQR7, ESRRA, ZCCHC24, SIN3A, CDC20, WDR81, FAM81B, DUSP6, WDR77, SMARCC2, SH3TC2,
FLAD1, SNCG, PEA15, EI24, LRP8, ZRANB2, TUBB, RPL26, INF2, GTF2A1, ELL, ABTB2, TRIM68, RAP1GAP, SEC14L5, MAZ, COX19, PGAM1, ARRB1, RBM27, ESPN, ALG14, GLUD1, THNSL1, GATAD2B,
TAF5, GUCA2A, ZMYM6, ATP13A2, DHDDS, ALPK3, CCDC28B, PTPN4, DGKZ, RIT1, ANK3, MED18, PEX14, PRR16, PLEKHH3, BCL9, SMAD3, KLHL36, SESN2, SH2D5, GNAI3, UBAC2, MPRIP, CHST3, ARHGAP21,
FZD2, ADCY5, IL4R, CHD9, KRT7, WLS, ATF6, ZNF37A, KCNJ10, C3, TCEA3, TGFBI, AHCYL1, PLCXD2, TEAD4, LAMA5, CHPF, CA4, S100A14, GTPBP1, RBBP4, MTF1, ATE1, SLC43A3, PLOD2,
CHD5, MAPK8, FBXO34, PPIH, ABCD1, DYNC1LI2, COL4A2, LOXL4, SYT12, SFXN3, SLC19A2, TRUB1, PRDX6, NUP133, ARF1, GALNT6, SCYL1, ATG16L2, SMAP2, RAD54L, NFKB1, GYPC, KDM5B, AADAC, ZMYND11,
VWA1, SEMA4C, ANXA7, ZZZ3, SNX7, EPHA4, KCNMB4, SULF2, NAGS, KNDC1, STK40, N4BP2L1, ATPAF1, FAM24B, YTHDF2, JAK1, SORT1, DUSP13B, RAB43, ALDOA, SLC15A3, PAFAH2, MUC1, PROX1, RNF187,
CTBS, UHRF1, PRSS23, NCF2, ZFYVE9, KRT75, ARL6IP5, TXNRD1, LITAF, SYT11, DNTTIP2, TCHH, TAF8, DMBT1, IFIT2, PLXNB2, TRAF5, CBL, ZBTB37, PRMT3, TESC, FNIP1, FOXA1, XPNPEP1, DAAM1,
FBXO42, RAB28, KRT8, ADCY4, N4BP1, KAT5, ALDH18A1, RALY, ADAMTS14, DCTN2, PUSL1, MEAF6, CD3G, IMP3, MGRN1, TRIM8, KTI12, OPTN, NEO1, IVNS1ABP, ZC3H12A, DEPDC1B, ZNF281, RPS6KA5, BCL2L15,
CDC42EP4, ISG15, MOCOS, KLHL20, ADM, G0S2, NCKAP1, ADAM8, CNP, SELENBP1, PIAS3, FUT7, MALL, CARD16, GJB4, PHGDH, TAGLN2, KAZALD1, KIFC3, IPMK, RWDD3, GFPT1, CALM1, EIF2AK4, PIWIL1,
MTA3, PLXNA2, SOD3, CXCL3, IFNG, NDRG2, DDX6, RSBN1, PLA2G2E, E2F2, NCAPH, NETO2, CLCN6, KHNYN, PITRM1, CYP46A1, ATAD3A, ERI2, PLA2G2F, NINL, CTSD, PPP2R5B, SPRR2A, RHBDL2, VPS36,
PARD3, TMEM62, NTRK1, PIM1, KRT78, ZNF326, TAF10, TTF2, TM6SF1, CDC42BPG, SLC30A1, WASF2, SVIL, DEAF1, NBPF1, RNF168, ZYG11A, GUK1, EEIG2, FNBP1L, ADORA1, PUM1, KRT36, MARK2, MTX1,
MAP3K14, SLC29A3, SYTL1, RBM34, B9D2, SLC16A4, AHCTF1, VTCN1, GLUL, RPS24, IRAK3, CGN, CLP1, CHEK1, SCCPDH, CDCA5, TCEA2, SPOCD1, KRT6B, ETV6, AKIRIN1, CAPZA1, HYOU1, PCDH9, RRBP1,
SIK3, TTC13, CORO7, CYP26C1, GOLPH3L, PRTFDC1, MARK1, NCSTN, CCDC68, CRIM1, STON2, SSU72, MAST2, MAPK6, PJA2, CLN3, PDSS1, SLFN13, KIF16B, KDM4A, PIM3, PRKAG1, NFE2L2, BRD7, BTRC,
ZSCAN20, ZNF641, RAB5B, SFPQ, CEP170, RCSD1, OAS3, HES7, SLC26A9, PARP1, NMNAT2, NPM3, FBXO11, TMPRSS11A, FHAD1, DEGS1, CDV3, TMPRSS4, OTUB2, TRIM14, SLC25A29, FRYL, PDZK1, GJB3, TTC22,
ECHDC2, EXOSC1, PHLDB1, NUAK2, THTPA, SPSB2, BTBD10, NSUN4, C1QTNF1, VAMP3, ACVR2A, CDK11A, ERRFI1, AKR1E2, RELA, EPHA2, RNF144A, KIAA0319L, ANP32B, IVL, TMEM51, SIX5, TGOLN2, USP6NL, ABHD15,
GRID2, VSIG2, ACSL3, ZNF33B, SFN, VCL, RABIF, JTB, RPLP2, ATP8B2, PAQR4, PSAP, ABHD3, DYRK2, ESRP2, MRPS15, SSBP4, CLIP1, SIX1, OTUD1, TEAD1, FABP3, GGNBP2, PCSK9, UBE2E1,
CCDC24, SLC9A1, EPHB2, PHLDA3, ACER3, ITGB3, EIF3A, NAB2, CTSS, USP24, SMAGP, ELK3, CCDC7, LCK, ZNF496, TSPAN31, SUV39H2, WHAMM, UBXN4, DPYD, SLITRK5, IFIT3, SRMS, OAS1, IGSF10,
LRP4, CACNA1S, CAPZB, CDC7, ZNF365, VPS53, DKK1, PATL1, LGALS3, PTP4A2, BICC1, ETV3, PRKAR1A, PRMT6, NRG3, CDK2AP1, LDLRAD2, ATP1A1, HIP1R, CXCL17, CPD, EXOSC10, NVL, SHB, LCMT1,
CYP2E1, ADAM15, FRAS1, DDB2, DPF3, KIAA1614, CAMTA2, ENAH, SWAP70, PBX1, CDK10, TINAGL1, CCDC88B, POU2F1, VPS26B, CNR2, HNRNPR, CNOT12, SH3BP5L, TGFB1, SACK1E, PPL, CORO1C, LTBP3, SOST,
FRRS1, PERP, CEP164, NTNG1, SLC25A46, MYADM, S100A6, DTX4, CIB2, ALG6, LMO4, CDCA8, TSSC4, NCOA6, PELI3, TMEM167B, ACSF2, BIRC6, KIAA0513, NMNAT1, CDC42EP3, MX1, WNT1, FRMD5, COL18A1,
STIP1, LIMD2, PINK1, GABPB2, EMP1, COMMD3, ERLIN1, MUTYH, NRP2, LRRC20, NPTN, REXO2, MALT1, ZNF91, HSBP1L1, PHYH, CALCB, ACTN4, ODF2L, ADAM28, CD55, SLC5A11, PSRC1, UBE2L6, CMIP,
VHL, RHOU, CEBPE, ANXA11, RSPRY1, PGM2L1, CAMK1G, LYPLA2, AHDC1, ACBD5, ID1, PKP1, NF1, CREBZF, FNDC3B, ADAM19, TBC1D8, HNRNPU, TMEM39B, PPA1, MAGI3, ATP13A1, PYGM, TACSTD2, KCNN3,
BTBD8, CREB3L1, LZTS2, ATF3, TYSND1, TMEM165, BEND6, DLG3, MSX1, ULK1, ACSL5, LIFR, ARHGAP23, KRTAP9-3, FANK1, PKNOX1, MRPL20, PHC2, S100A2, CST6, ZCCHC17, WDR26, MGAT2, TMEM26, CA14,
MXI1, TLL2, POP5, ASH1L, CHST9, TAF13, EZR, IFIT5, UBE2V1, DNAJC14, VASP, RPF1, MANEAL, CTNND1, LRRC8B, COL13A1, SLC25A3, SLC27A3, GRIA2, DENND1A, TNFRSF14, PAOX, SNRPN, TTC9B, ANKRD13C,
SERTAD3, AADAT, DENND2D, RASSF7, LPGAT1, TET1, SLC25A16, AQP2, TFAP4, SLFN11, CYP2R1, CDC14A, VAV3, ITFG2, RNASEL, GNAS, ANKRD2, PDZK1IP1, GMFB, ACCS, PSMA5, BFAR, RAP1A, GATA3, TIPRL,
LPCAT4, SPNS2, ZMYM4, SERPINA3, MAP2K6, HEATR6, PDX1, UBE4B, ZNF462, TAF12, LAMC2, COMTD1, LRCH1, SCRN1, LEFTY1, PEF1, CCNT1, LHX4, STK17B, ABL2, BRI3BP, PALMD, ANAPC7, PTMS, AKAP1,
GPAM, ATP6V0A1, XIAP, TRDMT1, F3, TSHZ1, TFAP2E, PLEKHA1, SLMAP, SLC17A7, GBP4, PDXK, OSBP, PI3, SLC7A5, USP34, ZDHHC1, GABPB1, GRHL1, KLF12, CAMLG, CCDC6, ALDH9A1, RNF186, GJB5,
TXNDC5, KIF26B, PADI1, APLP2, TRNAU1AP, PAFAH1B2, MCL1, OLFML2A, DCAF6, LENG8, STX12, CD82, PMEPA1, PPP3CB, CPT2, MRO, NRBF2, TRIP10, TUT1, CXCL1, CMAS, GPR39, ARHGAP12, MTF2, QSOX1,
MDM4, PPM1B, APP, CYP2C9, PLA2G4E, TPRG1L, PWWP2B, NPHP4, TCAP, SERINC2, GBP5, INPP5B, DCUN1D4, CPT1A, KDM1A, ELOVL1, SLC36A4, KIF1C, RAB8B, MC1R, ARHGAP32, ZNF790, MTA2, VCAM1, RCBTB2,
KCNJ2, DENND4B, FOLR1, MLLT3, CLEC2D, RCC1, SLK, OPN3, RFX5, DVL3, ASB13, RASAL1, MT2A, ZNF574, CTXN2, CTTN, CHST11, NID1, RASSF3, NDUFS5, PHACTR4, PRKAB2, HEXB, SHC1, THSD1,
RBMS2, WDR47, LRRC47, ID3, MAP4K2, SLC35C1, SPSB1, SLC18A2, EDN2, PYGB, DNALI1, ARHGAP22, BAMBI, DYNLL2, F2R, PRKCA, BAIAP2L1, KIAA1671, SDF4, DGKA, PNRC2, PPIF, MAN1A2, HSPG2, HMCN1,
AVPI1, PRDX1, SP3, SRRM1, DRAM1, OLFML2B, PARS2, LPXN, HNRNPH3, VTI1B, GRK5, SH3BP2, ATRNL1, FCRLB, DDAH1, ABCB10, SLC2A13, LHX1, RPA2, CANX, GLS, PTBP2, SART1, SCAMP3, TNKS2,
PATZ1, RGL2, SNX17, SAR1A, MINK1, CREM, HNRNPUL2, SYT7, LIPT2, LRIG3, KLF7, PLEKHO2, ELOVL3, DEPDC1, BMPR1A, PPP1R15B, HELZ, DCUN1D5, DDIT4, BCL9L, ZNF644, BMS1, PTGS2, EGR2, EGLN1,
CNST, MYO7B, PIP4K2A, SV2A, PIK3R3, SPIRE1, WDTC1, YAP1, FZD8, SOS2, PLEKHA5, ANGPTL1, TRIM5, XDH, DFFB, BDH1, CDC73, ZBTB17, TCF12, RNF11, SCARF1, CNKSR1, FAHD1, KDM2A, LYPLAL1,
SIGIRR, RNASE7, ARHGAP6, WDR3, TRIB3, GTF2B, VPS45, TMPRSS13, ZNF697, CCT3, NUDT8, DSTN, NUCKS1, EIF3J, PC, FARP2, ROR1, GGA3, SLC22A15, AGBL2, TPK1, SH2B3, TCP11L2, TRAF4, HTATIP2,
CLSTN1, AURKAIP1, ECM1, MGST3, ZNF518A, IPO13, NHLH2, WDR89, SELP, AKR1C3, LGALS12, SLC39A1, DSTYK, DOCK9, RABAC1, CDK17, GAK, TXNRD2, FNBP4, PARK7, GLRX2, CYP26A1, PIP5K1A, ADD3, TIMM22,
LONRF2, KLHDC2, STAMBPL1, CRK, ARHGEF17, CDKN2C, MTMR2, CLIP4, INPP4A, OR10G2, ISOC1, PIGV, TOM1, FBXL15, CASP7, STX6, ARHGEF12, MYL12A, FMO5, FBLIM1, HECTD2, C4BPB, APOL1, LAMC1, EPS8L3,
GORAB, DCAF8, KDM2B, VPS13C, OR10X1, CENPF, PTHLH, ZC3H11A, ING2, PPM1H, TICAM1, ZNF695, NBEAL1, NENF, UBR4, DYRK3, LYST, ZNF710, GXYLT1, ARID5B, SPATA1, POFUT4, TRAPPC3, AKR1A1, CAPN1,
SLC15A1, TMEM132A, LMO7, RASEF, ELK4, RNF207, ZNF678, YBX1, RYR3, ELOVL5, TUBB2B, TMED10, TMEM233, RIMKLA, FOXD2, CLCA4, LARP6, PLXDC1, REM2, HPGD, HP1BP3, GJA5, TMCO4, FMO4, DIABLO,
ANP32A, YAF2, AGL, AMPD3, NR4A2, HSD11B1, CPA4, NUF2, CAPN2, ZNF740, COL9A2, TSC22D1, DDI2, RHOD, ACSS1, TCF4, NEK7, HPS6, TUBB3, GPN2, OMA1, USPL1, ZNF771, ARFGEF2, P2RX3,
IFNAR2, GALNT10, MOV10, B3GALT2, ZFAND6, MORN4, SNAPC5, TNS4, TLE3, VKORC1, FOXJ3, SEC22B, SNRPE, F5, MCOLN2, SLC7A14, TIGD3, PYCR2, SERPINA1, CLK3, GBP1, GIT2, APBA2, AKAP8, ATXN2,
FURIN, PGAP1, BMF, MKNK1, ZBTB8A, USP33, ZBTB25, NFIA, KCNAB2, DNAJC1, PLEKHG5, PF4V1, NADK, SAMD1, CYB5R1, SGMS1, DR1, TMEM82, NUDT4, RPL22, INPPL1, MDGA1, DHRS3, PRKAA2, HOXB2,
ARHGAP30, APOA5, PPIE, CAMK1D, CCDC59, TCN2, GFAP, TAF5L, AP4B1, MYOZ1, KIF2C, BSCL2, KLHDC7A, ARID3B, ANKRD40, BHLHE40, UBQLN4, FXYD2, PACSIN2, CNNM1, SF3A3, WNK1, LCTL, PSMB4, PARP4,
CTH, SLC43A1, JMJD1C, NEGR1, LRFN4, PMF1, NACA, ACBD6, SPG7, TMEM102, MARVELD1, ALDH3B1, MPHOSPH8, SPATS2, DOCK10, RNF126, DFFA, HOXC11, CFL2, DUSP12, ARNT, ARPC5, SPAG17, BOLA1, ARL4D,
ACP6, PPP1CC, ZNF438, GADD45G, NUDC, ARAP1, ATF7, PKN2, RERE, MECR, ZBTB48, CKS1B, TEDDM1, FAF1, USP48, STAT5B, CMTM2, ITGB4, PSMA7, RERG, TMEM109, APOL6, GALNT2, VWA5B1, PSMD7,
CDC34, RPS6KC1, NIN, IFT25, ANXA9, SGPL1, MR1, ST6GALNAC1, TMEM53, CTNNBIP1, KLHL25, GALE, PBXIP1, STYK1, MCAM, ASB2, LRRC23, ZNF804A, PTOV1, ITPKA, CCNJ, LRP5, PPCS, RDX, TOR3A,
GJC1, MTMR10, EIF4G3, AHSG, IFI44L, ITGA6, GAPDH, EHF, PDIK1L, TPR, NAPB, KMO, CNN2, S100A5, DPF2, CNNM2, MEGF6, RCOR3, ABCD3, FOXJ1, LCOR, P4HA1, TOP1, ENO1, BTG1,
BPNT1, RPRD2, VPS26A, TMEM170B, ARRDC4, FUT4, GPR152, FAM110C, ANKRD33, STRN3, ZNF488, SEPHS1, INPP5K, MTMR11, BEST4, SIPA1, LTB4R2, LTB4R, BMP2, NRIP3, RFX7, TSKU, CNPY2, PNMA1, POGK,
STARD13, ZNF461, PI4KB, SPP1, RXFP4

Study: PMID:26769127
